Organism: Rattus norvegicus
Source: miRDB v6.0
Method: targets predicted by MirTarget, scored from 50 to 100; a score above 80 is most likely real

Predicted targets, score 80 to 90 (17):
Myh14, Tenm2, Ap5b1, Stx1a, Cacna1c, Nudt17, Prr3, Nectin4, Vac14, Prss32, Bcat2, Ngfr, Fkbp14, Stc1, Psmd7, Clstn1, Mpdu1

Predicted targets, score 90 to 100 (8):
Samd10, Ets1, Nfatc2, Atg2a, Fkbp8, Anxa2, R3hdm1, Polr2d

microRNA: rno-miR-615
